positive regulation of iron-sulfur cluster assembly (GO:1903331)
Homo sapiens, miEAA, GO Annotations indirect mature

microRNAs (64):
hsa-miR-1-3p, hsa-miR-10a-5p, hsa-miR-1292-3p, hsa-miR-148b-3p, hsa-miR-150-5p, hsa-miR-16-5p, hsa-miR-17-3p, hsa-miR-1827, hsa-miR-195-5p, hsa-miR-25-5p, hsa-miR-26a-5p, hsa-miR-30c-1-3p, hsa-miR-30c-2-3p, hsa-miR-3127-3p, hsa-miR-3192-5p, hsa-miR-3929, hsa-miR-4252, hsa-miR-4327, hsa-miR-4478, hsa-miR-4495, hsa-miR-4537, hsa-miR-4649-3p, hsa-miR-4695-5p, hsa-miR-4722-5p, hsa-miR-4762-5p,
hsa-miR-4768-3p, hsa-miR-4793-3p, hsa-miR-485-5p, hsa-miR-508-5p, hsa-miR-548a-3p, hsa-miR-548ag, hsa-miR-548ai, hsa-miR-548ar-3p, hsa-miR-548az-3p, hsa-miR-548ba, hsa-miR-548e-3p, hsa-miR-548f-3p, hsa-miR-5582-3p, hsa-miR-5692a, hsa-miR-570-5p, hsa-miR-605-5p, hsa-miR-6512-3p, hsa-miR-661, hsa-miR-665, hsa-miR-6720-5p, hsa-miR-6731-5p, hsa-miR-6749-3p, hsa-miR-6756-3p, hsa-miR-6788-5p, hsa-miR-6808-5p,
hsa-miR-6814-5p, hsa-miR-6832-3p, hsa-miR-6840-3p, hsa-miR-6849-3p, hsa-miR-6878-5p, hsa-miR-6884-5p, hsa-miR-6893-5p, hsa-miR-7160-5p, hsa-miR-766-3p, hsa-miR-7703, hsa-miR-8085, hsa-miR-888-5p, hsa-miR-935, hsa-miR-940
